Organism: Arabidopsis thaliana
Source: miEAA, miRBase Seed family mature

microRNAs (1):
- ath-miR167c-5p

microRNA set: AAGCUGC
